Relations of Homo sapiens CDC20B in curated interaction databases, through Pathway Commons

CDC20B interacts with BLZF1 (IntAct) [PMID 32296183]; BOLL (IntAct/BioGRID) [PMID 26186194, 28514442, 33961781]; CCDC57 (IntAct/BioGRID) [PMID 25416956]; CDH12 (BioGRID) [PMID 33961781]; DHX16 (BioGRID) [PMID 33961781]; EIF1AX (BioGRID) [PMID 33961781]; FAM83H (BioGRID) [PMID 26186194]; FHL5 (IntAct/BioGRID) [PMID 32296183]; GEMIN4 (IntAct/BioGRID) [PMID 32296183]; GLRX3 (IntAct) [PMID 32296183]; GOLGA2 (IntAct/BioGRID) [PMID 25416956, 32296183]; HMOX1 (IntAct/BioGRID) [PMID 26186194, 28514442]; ICOS (BioGRID) [PMID 33961781]; KANK2 (IntAct/BioGRID) [PMID 32296183]; KRT31 (IntAct/BioGRID) [PMID 25416956]; KRT34 (IntAct/BioGRID) [PMID 32296183]; KRT40 (IntAct/BioGRID) [PMID 25416956]; MAGEA11 (IntAct/BioGRID) [PMID 25416956]; MAN2C1 (IntAct/BioGRID) [PMID 26186194, 28514442, 33961781]; MDFI (IntAct/BioGRID) [PMID 32296183]; MTUS2 (IntAct/BioGRID) [PMID 25416956]; NUTM1 (BioGRID) [PMID 32296183]; PLEKHF2 (IntAct/BioGRID) [PMID 32296183]; PLK1 (IntAct/BioGRID) [PMID 26186194, 28514442, 33961781]; PLK2 (IntAct/BioGRID) [PMID 25416956].
CDC20B interacts with RIOK2 (BioGRID) [PMID 33961781]; SPAG5 (IntAct/BioGRID) [PMID 25416956]; TACC3 (IntAct/BioGRID) [PMID 32296183]; TCF12 (IntAct) [PMID 32296183]; TIPARP (BioGRID) [PMID 35439318]; TRAF2 (IntAct/BioGRID) [PMID 25416956, 32296183]; TRIM23 (IntAct/BioGRID) [PMID 25416956]; TRIM27 (IntAct/BioGRID) [PMID 25416956, 32296183]; TRIM37 (IntAct/BioGRID) [PMID 25416956, 32296183]; UBA5 (IntAct/BioGRID) [PMID 26186194, 28514442, 33961781]; VCPIP1 (IntAct/BioGRID) [PMID 28514442]; VPS52 (IntAct/BioGRID) [PMID 32296183].